Chromosome 7 partial monosomy 7p
Homo sapiens, Enrichr library Rare Diseases GeneRIF ARCHS4 Predictions

Set type: genes associated with a disease
Resource: https://www.ncbi.nlm.nih.gov/gene/about-generif

Genes (200):
NLRC5 LILRB4 ECEL1 CCR1 ANXA1 DOCK8 APOBR HOXD9 COL14A1 CTSS CYBB OLFML1 POU4F2 CYTH4 TLR8 CLEC5A MGAT1 CBLB MYO9B KANK4 NFATC4 CDC42SE1 PRKD3 FMNL1 HOXD4
CD84 NPL CHST11 CDC50B CD53 ENPP6 PPM1M RAPGEF1 RNF213 LEF1 LFNG COL5A2 HCLS1 CREBBP RASSF5 NCKAP1L MEOX1 RNF144A PTPRE KLF13 CSF1R LCP2 SIX1 ADCY7 PLCB2
TLR4 ARHGAP45 CHD3 AMPD3 ADD3 TLR2 ELF4 HOXD10 WIPF1 RAB7B FGR TMTC2 ARHGEF1 CCDC88C NOTCH2 CTSZ TEP1 TCIRG1 NCF2 IL17RA PIK3AP1 PKDCC STAB1 GRK2 EPHA5
IGF2R VIM SPI1 SCN4B EMILIN2 AOAH ADA2 SOSTDC1 TGFB2 EMILIN3 PLA2G7 TCF7 LAPTM5 N4BP1 DDX17 ARHGEF2 LYN GVINP1 PNMA5 LCP1 HOXD1 FPR3 ARHGAP4 CD68 TMC8
FCGRT BCL2 CTDSP2 FMNL3 HCK PIK3CD RASA3 ITGAX PLEKHO2 CSK SUN2 MEOX2 TRAF1 ITGAL TXNIP TRANK1 TRAPPC10 PLEKHO1 PSAP CD4 CYTH1 WIF1 ACTR2 THEMIS2 MAN2B1
LHFPL2 DOCK2 NR2F1 IFI30 MAGEA4 AKNA TNFRSF1B SRRM2 DOCK10 TBC1D2B MYO1G SP1 PPP1R18 WWC3 FZD1 TBX2 DOCK11 VAV1 PILRA AKAP13 EDNRA OSR1 GNAI2 NR2F2 IL10RA
OSCAR TLE1 CDH23 CMKLR1 SIGLEC9 STAT6 CACNA1G ADAMTSL1 TLN1 OGFRL1 C5AR1 SLC43A2 AC013264.1 JAK1 SIRPA NINJ1 PIK3R5 TNFRSF19 CD163 SLC15A3 HK3 SMAP2 ARHGAP30 SH3BP1 PTPRJ
STAT5B ITGAM RBL2 GMIP PTPRC ETS1 DKK2 KDM2A CCR5 ATM MLLT6 PRKCH LILRB2 SAMHD1 DENND4B ARAP1 PREX1 ARHGAP31 IFNGR2 CD14 PCDHGB1 MPEG1 CTSB EHBP1L1 AC009336.19
